# MP_ABNORMAL_SENSORY_GANGLION_MORPHOLOGY

Organism: Mus musculus
Source: MSigDB 2026.2.Mm, Mammalian Phenotype Ontology

any structural anomaly of the clusters of neurons in the somatic peripheral nervous system which contain the cell bodies of sensory nerve axons, interneurons and non-neuronal supporting cells

Members (224):
Tulp3, Myo7a, Efnb2, Slc12a6, Ap3d1, Gdf15, Galr2, Usp53, Gabrb3, Lifr, Kdr, Polb, Mpv17, Adgrv1, Gabra5, Neurog2, Abcd2, Erbb2, Elp1, Traf4, Pax3, Sh3pxd2a, Ptk7, Hoxb2, Numb,
Fkbp8, Marveld2, Cacna1d, Sod1, Mif, 4933434E20Rik, Pou4f3, Prdm12, Egfr, Ngfr, Dll3, Nrp1, Med23, Phox2a, Kcnq1, Scarb2, Bdnf, Slc17a8, Foxc1, Hpn, Lhfpl5, Lfng, Tmc1, Trp53bp2, H13,
Map3k12, Tcof1, Mcoln3, Gabrb2, Dock3, Neurog1, Psen1, Chtop, Ndn, Prps1, Gas2l2, Glrb, Ntrk3, Zic5, S1pr2, Chrd, Srrm4, Rap1gds1, Aldh1a2, Clic5, Gfi1, Idua, Zic2, Espn, Hoxb8,
Uchl1, Slc12a7, Olig2, Crkl, Foxi3, Bax, Cdh23, Ldhb, Ntf3, Nefl, Gata3, Noto, Myo6, Dynlrb1, Elmod1, Bcl2, Rgn, Hrk, Chd7, Tomt, Gabbr1, Slc45a4, Pjvk, Trappc9, Npc1,
Man2b1, Sox10, Ids, Pcdh15, Slk, Kmt2a, Notch1, Zfp106, Uncx, Gt(ROSA)26Sor, Pou4f1, Gbx2, Camsap3, Sostdc1, Meis2, Mycn, Tgfb2, Fbxo2, Gfra1, Slc4a7, Col4a2, Mecom, Fgf3, Six1, Myo15a,
Lrp6, Atp8a2, Clrn1, Eya1, Psph, Hoxa1, Synj2, Kcne1, Arsa, Atp2b2, Rb1, Slc26a4, Tmprss3, Ptch1, Ndp, Loxhd1, Psap, Apoe, Ctsd, Cacna1s, Nrg1, Nsun2, Msgn1, Tub, Rpgrip1l,
Slc9a1, Rdh10, Nfkb1, Dst, Gbx1, Runx3, Shc2, Pikfyve, Pdpk1, Slc7a8, Hoxb13, Tbx18, Hipk2, Islr2, Egr2, Folr1, Lemd2, Lgals1, Gdap1, Vac14, Phox2b, Cited2, Rab23, Crim1, Cyp26a1,
Gal, Gdnf, Ush1c, Ntrk2, Nmnat2, Vps54, Osm, Cd86, Ngf, Phex, Trp73, Dll1, Pax2, Vcl, Pmp22, Erbb3, Morc2a, Egr3, Npr2, Tfap2a, Tmtc4, Hr, Sema3a, Kcnj10, Slitrk6,
Ntrk1, Mesp2, Grxcr1, Casp3, Ntf5, Nrarp, Kit, Igf1, Gpx1, Uchl3, Erbb4, Etv1, Slc44a2, Polg, Kifbp, Avil, Tmie, Atp8b1, Tbx1, Cys1, Dlx5, Nedd4, Slc26a5, Scube1

Exact source: MP:0000960
